CDK13 (cyclin dependent kinase 13)
Homo sapiens, KEA3, STRING library

Content: functional partners from STRING

Associated proteins (945):
A1BG-AS1, AAK1, ABHD11, ACYP1, ADCK1, ADCK2, ADCK5, ADNP, AFF4, AGL, AIDA, AKAP13, AKAP14, AKR7A2, AKTIP, ALG14, ALK, ALKBH8, ALYREF, ANAPC1, ANAPC2, ANP32B, APC, APPBP2, ARCN1,
ARF5, ARHGEF18, ARHGEF28, ARID4A, ARID4B, ARL15, ASF1A, ASF1B, ASH1L, ASH2L, ATAD2, ATAD2B, ATM, ATP13A5, ATP5F1B, ATR, ATXN7L3, B3GNT2, BAZ2A, BBS4, BCCIP, BCHE, BCKDK, BCLAF1, BICD2,
BIRC6, BMP2K, BPTF, BRAF, BRAP, BRAT1, BRCA1, BRD4, BRD8, BRDT, BRINP3, BTAF1, BTG1, BUB3, BUD23, C1D, C1QBP, C1S, CAAP1, CABLES1, CABLES2, CAMK2D, CARD18, CCDC40, CCNA1,
CCNA2, CCNB1, CCNB2, CCNB3, CCNC, CCND1, CCND2, CCND3, CCNE1, CCNE2, CCNF, CCNG1, CCNG2, CCNH, CCNI, CCNI2, CCNJ, CCNJL, CCNK, CCNL1, CCNL2, CCNO, CCNP, CCNQ, CCNT1,
CCNT2, CCNY, CDC14A, CDC14B, CDC20, CDC27, CDC34, CDC37, CDC37L1, CDC42, CDC42BPG, CDC50A, CDC73, CDK1, CDK11A, CDK11B, CDK12, CDK14, CDK15, CDK16, CDK17, CDK18, CDK19, CDK2, CDK20,
CDK2AP2, CDK3, CDK4, CDK6, CDK7, CDK8, CDK9, CDKN1A, CDKN2D, CDKN3, CECR2, CENPA, CEP170, CEP44, CHCT1, CHD1, CHD3, CHD4, CHD5, CHD6, CHD7, CHD8, CHD9, CHSY1, CIB4,
CKAP5, CKMT1A, CKMT1B, CKS1B, CKS2, CLASP1, CLDN8, CLK4, CLNS1A, CNOT3, CNOT4, CNPPD1, COPA, CORT, CPNE2, CPNE3, CRB1, CRB2, CREBBP, CRLF1, CSE1L, CSNK1D, CSTF2, CSTF2T, CSTF3,
CT55, CTDNEP1, CTDP1, CTDSP1, CTDSP2, CTDSPL, CTDSPL2, CTNNB1, CTR9, CTU1, CWC22, CWC27, CXXC1, DAZAP1, DDB2, DDIT4L, DDX1, DDX17, DDX39A, DHX16, DIDO1, DMC1, DNA2, DNAAF4, DNAH5,
DNAH8, DNAJC27, DNMBP, DOT1L, DPYSL4, DSTYK, DUSP13B, DUSP23, DYRK3, EEF2, EEPD1, EFCAB14, EGFR, EHMT1, EHMT2, EIF3C, EIF3F, EIF3H, EIF4A3, EIF4B, EIF4E, EIF4ENIF1, ELL2, ELP1, ELP3,
EMILIN2, EMSY, EP300, EP400, EP400P1, EPHA1, EPHA10, EPHA2, EPHA3, EPHA4, EPHA5, EPHA6, EPHA7, EPHA8, EPHB1, EPHB2, EPHB3, EPHB4, EPHB6, EPN1, EPN2, EPRS1, EPS15, EPS15L1, ERCC2,
ERCC3, ERCC6, ERCC6L, ERCC6L2, EXOSC10, EXOSC3, EZH1, EZH2, FAF1, FAM120A, FANCI, FANCL, FAU, FBXL19, FBXO11, FBXO44, FBXW7, FGGY, FIG4, FKBPL, FLNB, FNDC1, FNDC3A, FNTA, FOXL1,
FOXN3, FTSJ1, FTSJ3, FUBP1, FYRD1, G2E3, GABPB1, GABPB2, GAK, GALK2, GCN1, GET4, GK, GK2, GK5, GNA13, GPATCH8, GPN1, GRTP1, GSPT2, GTF2B, GTF2H1, GTF2H2, GTF2H2C, GTF2H3,
GTF2H4, GUCY2F, H1-0, H1-2, H2BC1, H2BC10, H2BC11, H2BC12, H2BC12L, H2BC13, H2BC14, H2BC15, H2BC17, H2BC18, H2BC21, H2BC26, H2BC3, H2BC4, H2BC5, H2BC6, H2BC7, H2BC8, H2BC9, H2BW1, H2BW2,
H3-3A, H3-3B, H3-4, H3-5, H3-7, H3C1, H3C10, H3C11, H3C12, H3C13, H3C14, H3C15, H3C2, H3C3, H3C4, H3C6, H3C7, H3C8, HAUS3, HDAC1, HDAC3, HELZ, HELZ2, HEXIM1, HEXIM2,
HFE, HIKESHI, HNRNPC, HNRNPDL, HNRNPF, HNRNPM, HRAS, HSF1, HSF2, HSF4, HSFX1, HSFX2, HSP90AA1, HSPA13, HSPA14, HSPA4, HSPA4L, HSPH1, HTATSF1, HUNK, HUWE1, IFIT1, IFIT1B, IFIT2, IFIT3,
IFIT5, IFT88, IGHMBP2, IKBIP, IL1R1, ING1, INHBE, INPP1, INPP5A, INTS3, INTS6, IP6K1, IP6K2, IP6K3, IPMK, IPO9, ITPKB, ITPKC, ITSN1, ITSN2, IWS1, JAG1, JAG2, JAM2, JUP,
KAT2A, KAT2B, KATNA1, KATNAL1, KATNAL2, KDM2A, KDM2B, KDM6A, KDM6B, KDM7A, KHDRBS1, KHSRP, KIF20A, KIF20B, KLC1, KLC2, KLC3, KLC4, KLHL23, KMT2A, KMT2B, KMT2C, KMT2D, KMT5A, KRAS,
L3MBTL2, LARP1, LARP1B, LARP4, LARP6, LARP7, LBR, LEO1, LETM1, LGMN, LONRF2, LONRF3, LRRK1, LRRK2, LSM6, LTV1, MAGED2, MAK, MAN1A2, MAP2K1, MAP2K2, MAP2K5, MAP3K1, MAPK1, MAPK11,
MAPK12, MAPK13, MAPK14, MAPK15, MAPK3, MAPK4, MAPK6, MAPK7, MC3R, MCM3, MCM3AP, MED1, MED12, MED26, MED27, MED31, MED4, MEIOSIN, MELK, MEPCE, MLH1, MMP21, MMP23B, MMS19, MNAT1,
MOB3C, MORF4L1, MORF4L2, MOV10, MOV10L1, MPHOSPH6, MPLKIP, MPPED2, MRGBP, MRM2, MRPL16, MRPL19, MRPS10, MSANTD1, MSI1, MSI2, MSL3, MSMO1, MSRB3, MTA3, MTCH1, MTCH2, MTSS1, MYBL2, MYCN,
MYCT1, MYEF2, MYH1, MYH10, MYH11, MYH4, MYH6, MYH7, MYH7B, MYH8, MYH9, NAP1L1, NAP1L3, NCBP1, NCBP2, NEK2, NEK3, NEK6, NEK9, NELFE, NEURL4, NF1, NFATC2IP, NIM1K, NIPBL,
NKTR, NLN, NOTCH1, NOTCH2, NOTCH2NLA, NOTCH3, NOXRED1, NPHP3, NRAS, NSD1, NSD2, NSD3, NSMAF, NSUN5, NTNG2, NUB1, NUMA1, NUP214, NXF1, NXT1, ODAD4, OGT, OTX2, OVOL2, PAF1,
PALD1, PANK4, PASK, PBRM1, PCBP4, PCF11, PDIK1L, PDK2, PDS5B, PFDN4, PFN1, PFN2, PHACTR3, PHF11, PHF12, PHF2, PHF20L1, PHF21A, PHF6, PHF7, PHF8, PHLPP1, PHLPP2, PHYH, PI4KB,
PIK3C3, PIKFYVE, PIM1, PIM2, PIM3, PIN1, PIN4, PKN3, PLAA, PLK1, POGZ, POLA1, POLD1, POLDIP3, POLR1A, POLR1D, POLR2A, POLR2B, POLR2C, POLR2D, POLR2G, POLR2H, POLR2I, POLR3A, POU6F1,
POU6F2, PPIA, PPIAL4A, PPIAL4D, PPIAL4F, PPIAL4G, PPID, PPIF, PPIG, PPIL1, PPIL2, PPIL6, PPM1B, PPM1G, PPP1CA, PPP1CB, PPP1CC, PPP3R1, PPP4R3A, PPP6R1, PPP6R2, PPP6R3, PRKAA1, PRKAA2, PRKAG2,
PRKAG3, PRKDC, PRPF3, PRPF40A, PRPF40B, PRPS2, PRRC2C, PSMA1, PSMB6, PSMC1, PSMC2, PSMC5, PSPH, PTPDC1, PTPRB, PTPRK, PYCR1, PYCR2, PYCR3, RAB12, RAB13, RAB2A, RAB2B, RAB39B, RAB42,
RAC1, RAC2, RAC3, RAD17, RAD21, RAD54B, RAI1, RANBP2, RANBP9, RANGAP1, RAVER1, RAVER2, RB1, RB1CC1, RBBP5, RBBP6, RBM24, RBM25, RBM34, RBM8A, REM1, REV3L, RHEB, RIOK1, RIOK2,
RIPK2, RMDN1, RNASEL, RNF13, RNF130, RNF20, RNF40, RNGTT, RNMT, RNPS1, RPA1, RPAP2, RPAP3, RPL19, RPRD1A, RPRD1B, RPRD2, RPS2, RPS6KC1, RRAS2, RTF1, SACM1L, SCAF4, SCAF8, SEM1,
SENP6, SENP7, SETBP1, SETD1A, SETD1B, SETD2, SETD7, SETDB1, SETDB2, SETMAR, SETX, SGK3, SGSM1, SGSM2, SGTA, SGTB, SHPK, SHPRH, SIN3A, SIN3B, SLC25A40, SLC2A10, SLC2A12, SLC2A13, SLC2A6,
SLC2A8, SLC47A1, SLC47A2, SLC7A10, SLC7A8, SLTM, SMARCA2, SMARCA4, SMARCA5, SMARCAL1, SMC1B, SMG1, SMYD1, SMYD2, SMYD3, SMYD4, SMYD5, SNRNP35, SNRNP70, SNRPB2, SNW1, SOX1, SOX10, SOX11, SOX12,
SOX13, SOX14, SOX15, SOX17, SOX18, SOX2, SOX21, SOX3, SOX30, SOX4, SOX5, SOX6, SOX7, SOX8, SOX9, SPAG1, SPAG5, SPSB3, SRBD1, SRCAP, SRPK2, SRSF1, SRSF10, SRSF2, SRSF4,
SRSF5, SRSF6, SRSF9, SSB, SSRP1, SSU72, STIP1, STK11, STK35, STK40, STKLD1, STRBP, STRN, STRN3, STRN4, STX17, STYK1, SUB1, SUGT1, SUPT16H, SUPT4H1, SUPT5H, SUPT6H, SURF4, SUV39H1,
SUV39H2, SUZ12, SWT1, SYMPK, SYNRG, TAF1, TAF1L, TAOK1, TAOK2, TAOK3, TBC1D10B, TBC1D12, TBC1D14, TBC1D2, TBC1D25, TBC1D26, TBC1D28, TBC1D2B, TBC1D3, TBC1D30, TBC1D3B, TBC1D3D, TBC1D3F, TBC1D3G, TBC1D3H,
TBC1D3K, TBC1D3L, TBCD, TBL2, TBPL1, TCEA1, TCEA2, TCEA3, TCEANC, TCEANC2, TCERG1L, TCF20, TEF, TEN1-CDK3, TERF2, TESK1, TFDP1, TFDP3, TFIP11, TGFBR1, TGFBR2, THNSL1, THNSL2, THOC1, THOC2,
TIA1, TIAL1, TIMM50, TLK2, TMEM217, TMEM60, TMEM63A, TMEM63B, TMTC1, TMTC2, TMTC3, TMTC4, TNK1, TNK2, TNNC2, TOMM34, TP53, TP53RK, TPD52L3, TPK1, TPST1, TPST2, TRA2A, TRIB1, TRIB2,
TRIB3, TRIM36, TRIM7, TRIP12, TSSK1B, TSSK2, TSSK3, TSSK4, TSSK6, TTC12, TTC16, TTC19, TTC24, TTC28, TTC31, TTC32, TTC33, TTC4, TTC8, TTC9C, TUBA1C, TUBB, TUBB4A, TUBB4B, UBE2A,
UBE2B, UBE2U, UBE2Z, UBFD1, UBLCP1, UBXN7, UCK1, UCK2, UCKL1, UGGT1, UGGT2, UPF1, UPK1B, USP10, USP14, USP6, USP6NL, UTF1, UVRAG, VAV2, VRK1, VRK3, VXN, WDR5, WDR64,
WDR76, WDR90, WEE1, WEE2, WWOX, XAB2, XPO6, XRN1, XRN2, ZBTB10, ZC3H13, ZGRF1, ZMYND15, ZNF10, ZNF496, ZNF512, ZNF512B, ZNFX1, ZPBP, ZRANB3
